GO term: mitotic cell cycle phase transition
Species: Xenopus tropicalis
Database: Gene Ontology annotations
Description: The cell cycle process by which a cell commits to entering the next mitotic cell cycle phase.
Identifier: GO:0044772
Parent terms: is a cell cycle phase transition; is a mitotic cell cycle process
Child terms with annotated genes: G1/S transition of mitotic cell cycle (28); G2/M transition of mitotic cell cycle (17); metaphase/anaphase transition of mitotic cell cycle (3); exit from mitosis (6)
Aspect: biological process
Evidence codes: IEA electronic annotation

Genes annotated directly: acts upstream of or within, IEA (7):
- ccna2 (cyclin A2)
- ccnb1 (cyclin B1)
- ccnb1.2 (cyclin B1 gene 2)
- ccnb2 (cyclin B2)
- ccnb3 (cyclin B3)
- ccnd2 (cyclin D2)
- LOC105947858 (cyclin-O protein B-like)

Further genes annotated to more specific terms (49):
ccne1, ensa, lats2, anapc1, ccnp, ccnd1, ccno, plk2, ccne2, cacul1, XB5832479, cdkn1b, cdk14, ccnf, ube2s, foxm1, ppp2r2d, spast, cdk10, ripply2, cdk2, mastl, ccni, spdya, cdk1,
ccnb5, ccnj, cdc25b, cdc25a, chmp4b, lats1, cdk4, usp37, ccni2, tpd52l1, fbxl15, ccna1, cdc27, anapc2, chmp7, chmp2a, cdc25c, gpr132, arpp19, kdm8, cdk6, ccndx, ppp6c, skp2
